Organism: Rattus norvegicus
Source: Rat Genome Database, Mammalian Phenotype annotations

Genes whose perturbation gives this phenotype (1):
- Cdkn1b (cyclin-dependent kinase inhibitor 1B): PMID:12036912

Phenotype: thyroid gland hyperplasia
increase in the number of normal cells in normal arrangement in the thyroid gland, typically resulting in increased size
Identifier: MP:0003498
Synonyms: hyperplastic thyroid
Parent terms: is a enlarged thyroid gland
